Organism: Arabidopsis thaliana
Source: miEAA, miRBase Seed family mature

microRNAs (11):
ath-miR156c-5p, ath-miR156j, ath-miR156h, ath-miR156a-5p, ath-miR156d-5p, ath-miR156i, ath-miR156f-5p, ath-miR157d, ath-miR156b-5p, ath-miR156g, ath-miR156e

microRNA set: GACAGAA
